# reactive oxygen species biosynthetic process

Organism: Gallus gallus
Source: Gene Ontology annotations
Aspect: biological process
Evidence codes: IEA electronic annotation

The chemical reactions and pathways resulting in the formation of reactive oxygen species, any molecules or ions formed by the incomplete one-electron reduction of oxygen.

Genes annotated directly (2):
- C1orf106 (C1orf106 homolog): involved in, IEA
- TP53I3 (tumor protein p53 inducible protein 3): involved in, IEA

Further genes annotated to more specific terms (1):
ACOX1

Identifier: GO:1903409
Synonyms: reactive oxygen species anabolism; reactive oxygen species biosynthesis; reactive oxygen species formation; reactive oxygen species synthesis
Parent terms: is a biosynthetic process; is a reactive oxygen species metabolic process
Child terms with annotated genes: hydrogen peroxide biosynthetic process (1)
